SEMA4F
Homo sapiens, miEAA, miRTarBase mature

microRNAs (21):
- hsa-miR-4711-3p
- hsa-miR-548am-3p
- hsa-miR-6716-5p
- hsa-miR-548x-3p
- hsa-miR-548ae-3p
- hsa-miR-603
- hsa-miR-595
- hsa-miR-526b-5p
- hsa-miR-216b-3p
- hsa-miR-4482-3p
- hsa-miR-548ah-3p
- hsa-miR-548aj-3p
- hsa-miR-548aq-3p
- hsa-miR-6165
- hsa-miR-431-5p
- hsa-miR-548j-3p
- hsa-miR-7159-3p
- hsa-miR-6077
- hsa-miR-873-5p
- hsa-miR-138-2-3p
- hsa-miR-4693-3p
